Organism: Pseudomonas aeruginosa PAO1
Source: Gene Ontology annotations
Aspect: cellular component
Evidence codes: IBA biological aspect of ancestor; IEA electronic annotation

Genes annotated directly (1):
- nuoF (NADH dehydrogenase I subunit F): part of, IBA; IEA

Genes annotated directly: part of, IBA (10):
nuoL, nuoB, nuoM, nuoH, nuoI, nuoA2, nuoD, nuoJ, PA1883, nuoN

GO term: respiratory chain complex I
Respiratory chain complex I is an enzyme of the respiratory chain. It consists of several polypeptide chains and is L-shaped, with a horizontal arm lying in the membrane and a vertical arm that projects into the matrix. The electrons of NADH enter the chain at this complex.
Identifier: GO:0045271
Synonyms: NADH dehydrogenase (ubiquinone) complex; NADH dehydrogenase complex (ubiquinone); NADH-Q oxidoreductase complex
Parent terms: is a NADH dehydrogenase complex; is a respiratory chain complex; is a transmembrane transporter complex
